# Periventricular hypothalamic nucleus, posterior part

Organism: Mus musculus (genes given as human orthologs)
Source: Harmonizome dataset Allen Brain Atlas Adult Mouse Brain Tissue Gene Expression Profiles
Set type: tissue
Association: gene-tissue associations by differential expression of gene across tissues
Measurement: gene expression by in situ hybridization

High expression (1644):
RFX7, SLX9, MTM1, S100A6, HSPB7, EPB41L2, CITED1, TSN, GJD4, TIMP2, PRRC2C, DERL2, C2orf68, GCK, IL17RE, FZD8, CHD2, DNM2, ZNF250, WDR81, BSX, CHORDC1, ZPBP, ATF7, SETD5,
LRTM1, SSR2, CD200, MAFK, ACER3, ABTB1, CYP4F22, ASB4, LZTFL1, TLE2, RPS16, MTERF3, TTYH1, PCNX4, PELO, ODAD1, NPDC1, TEX9, PLK4, COL6A2, SMC1B, RCAN1, LRPAP1, SCNN1G, ZFAND6,
TNS3, SURF4, PARP12, SLIT2, AIMP2, RPS11, SST, RNASE9, NIPAL2, PLAC8L1, RPL37A, TMEM67, PMPCA, CCDC191, TP53BP1, DNAH1, SLC6A6, VIL1, RPL35, CLIC1, PLXNC1, CUL7, GDPD2, IFT46, TRIR,
PLAGL1, GPR85, RPL19, NAA80, AGER, VSIR, DYNC2I1, ZNF410, MMAA, TTC4, C11orf91, POLQ, ADGRV1, ACADVL, AGRP, ENKUR, EPCAM, MLC1, NFKB1, PACC1, ADGRG1, DOCK7, SLC35E4, SPATS1, UBASH3A,
TP53RK, BAZ2B, SFXN1, APOBEC3B, OR4N5, ZNF205, GPR171, TRAPPC6B, F8, NAE1, KCNK13, RSRC1, TSPAN6, MAEL, AGBL5, CDC25C, UNC45A, GPR156, SDC4, CIAO1, RPS2, MSI1, ABCA13, HES7, ZNF565,
ZNF426, BLK, ADGRL2, MANSC1, EXOSC10, PAPOLA, VASH1, KCTD14, POFUT2, RAX, ART5, EYA1, HDGF, XBP1, SNRPD3, POU2AF1, HYAL4, SNAP47, SFT2D2, TRIM56, SOX12, DONSON, NPY, DCAF10, RARA,
CD9, B3GNT8, SOD1, UFSP1, GNAS, TMLHE, RNASE13, ZFYVE19, RPGR, DLX1, ASB6, NUP210, OPN4, TXNDC5, ACADS, CDKN2C, TMEM176B, ZNF444, OPN1LW, E2F2, RABL2A, CDCA2, SCNN1A, RPS12, FAR1,
COL4A3, ERGIC1, FRAT1, INTS8, CERS5, TXNDC11, DNA2, TIMMDC1, LRP5, SRSF2, COX7A2L, CD63, SESN3, RPS6, SCRG1, PCDHGA12, YY1, MYEF2, EPPIN, MAGEL2, ANKRD10, GOLPH3L, NOP56, RFX1, WASHC1,
DIO2, SSU72, TMEM9, C14orf180, U2AF2, ISL1, P4HA2, CRYZ, NCAM1, ARHGAP36, CANT1, MYL6B, MRGPRD, EPYC, CALR3, CCDC15, OAF, CCR10, SLC26A8, FHL1, PTAFR, SSR1, BIRC5, KIAA1328, SLC17A9,
RBM4, RPL4, STAT3, CFAP418, CA8, ZMYM3, FZD5, FBXO8, CGA, NUBP2, PLXNB2, EFNA5, USP53, KCNE3, CST7, UBXN2A, NIT2, NIPAL1, LRRC45, EPHB4, MYCBPAP, RPS26, PDLIM7, USF1, RIPK3,
PHAX, NUP205, TNFRSF19, RPS10, NTRK2, SLC5A3, TMEM9B, SMG9, VWA3A, PCDHB16, ATPAF2, NPR2, HOOK3, TERF1, TNXB, TOR1A, P2RY14, KRT17, CAMK2G, CBX5, RFC5, SLC35A1, TMED3, MAN1B1, IFT52,
GSX1, SLC68A1, CRLF2, SGSM1, COPA, SGMS1, RPS19, EP300, SEC61G, CD84, PDIA3, SIX3, HSD17B6, GDF15, EPHB3, RPS6KA6, CDX2, DUS4L, KCNE4, TRIM63, ATP6V1C1, KBTBD7, POLD2, USP37, TAPBPL,
MAN2C1, UNC5B, SRP14, PHTF2, KTI12, CPSF3, LSM14A, GTF2I, GPX3, ZC3H12D, LAD1, SSBP4, SNX9, FLT1, ZBP1, KLF4, POPDC1, MSN, CYP1A1, OSTC, LGALS12, MTRF1L, DMWD, RBPJL, TSR3,
POU2F1, MARCHF8, UNC5D, RANGAP1, STX16, PRKN, IFT74, HSP90B1, SRD5A1, LCA5L, ADH5, MMP15, HSPA2, BCL3, THOC3, IL17RC, CLEC12A, PCSK1, RPL23, P3H1, TCEA2, KDM2A, ALG5, MKLN1, CLCC1,
SLC15A2, DPM3, PCSK1N, RHBDD1, RER1, ZDBF2, EPS8L1, SEMA4G, ABHD14B, UBE3A, RALBP1, CANX, IL4, PLA2G6, SLC33A2, SENP7, AMFR, EXOSC2, ZMYM4, POU2F2, RNPC3, TIFAB, ENTREP1, MATK, RPL8,
CLCA1, SPRY1, CD1D, SYTL4, MIOX, AFF4, MACROH2A1, TMEM165, AADAC, SCARF1, CSTA, CRTC3, TKT, CTNS, BCAN, AATF, XRCC2, ST8SIA3, PRKD2, AGPAT5, NAGPA, CCDC18, PARP8, NAA15, ATAT1,
MYOM3, SRP72, LDB1, SMIM14, RBM39, ANAPC4, ACTRT2, SAP18, TUT1, RNF170, RPS28, CFAP410, SLC38A7, TTLL9, GABRQ, SSR4, GCA, CPA5, TEX11, DEGS2, ZNF580, ZBTB20, SERPINA3, IL20RB, TMC8,
GIN1, VIM, CLPSL2, MEOX2, RPS25, CRYGD, RNF215, PLAC1, ITGB7, ZNF91, ESR1, CARTPT, ISYNA1, IKBKB, ZNF551, ILK, SLC3A1, FMO1, FAM53A, ZFAND2B, PALLD, CCDC127, C18orf54, B3GAT3, SLC71A2,
ACSS1, PDILT, PPP6R1, PTBP1, RNH1, ACTC1, PPP1R16A, EGFL7, SRSF3, LYPD3, KIF15, DLX5, FCER1G, NDN, GC, GRTP1, TSPAN3, FSCN2, RIN2, GDF9, SECTM1, TTC8, BIRC6, RECQL5, CCDC77,
ABHD16A, SSH3, ITM2B, EBF2, CNN1, GRIP1, CD4, REXO2, RPS15A, REG3G, CHFR, LOX, EPM2AIP1, OSGEP, SLC33A1, TMEM185B, RIC1, MORC3, TOP3A, N4BP1, PHYH, CHST7, SMC6, SHISA2, CAAP1,
USP21, SOX14, EPHX3, SBNO1, UBR1, SGPP1, SPIDR, C3orf38, CD5L, P2RX6, MARCKSL1, MTHFD2L, IFT27, TMEM97, PEX12, GPC4, FUNDC1, THAP1, LILRA5, JUND, SCAMP4, CAMK1G, ITGAM, TUT4, N4BP2,
ALPK1, ATF3, GPX6, RNF139, TIPIN, ARL10, MPPED2, EDN2, PER3, CHST9, RNPS1, SNAPC2, SLC7A5, EVL, EIF4A3, PDE9A, GML, PPOX, STMN4, RAB24, GPR35, SOX11, KCNA5, VMA22, SH3TC2,
LSM12, ZNF664, LMO7, INHA, MND1, RFC3, MCM3AP, KLHL10, LTBP4, CHSY1, ZNF567, RALGPS2, RASSF6, ADCK5, NOTO, PARP9, LBX1, MTX1, PDGFD, RHEBL1, ADISSP, IRGC, PLEKHO2, SH3PXD2B, BMP15,
CFD, MTMR10, TRAF5, CFAP52, STMN3, MOGAT1, VMAC, DCBLD1, YEATS4, TAF9B, FGG, ATAD1, CTF1, PSMG3, TOR1B, TNRC6A, MAP6D1, TSLIG3A, EBI3, STX3, LRP2, UBE2O, PSMA6, SEC61B, ISG15,
TMEM160, GUCY2C, SCG2, DNAJB12, PRG2, IL24, SYT5, RABAC1, IRAK1, PSMD4, ACCS, HIGD1A, RPL21, IGSF1, DYRK1A, KDM5B, RPL37, NMU, AARSD1, ZNF22, ZNF8, KDM4B, SIX5, FCER2, GPANK1,
EPB41L5, CLEC11A, ADRM1, MAP3K20, AQP3, CCDC106, NUF2, TM9SF4, CDC14A, TREX1, METTL18, PXN, PKN2, SYNPO2L, GPR101, CFLAR, FHL5, SRGAP3, GNL2, ARL6, GHRHR, UGP2, IL17B, TMEM53, GREB1,
IL21, SLC35B2, FST, FKBP10, PTPRO, DAPL1, GSTZ1, YJU2, CCDC59, ARRDC1, MFSD2A, DUOXA1, FRZB, RIMBP2, LRRC40, MIER2, GRXCR2, GPRASP3, IL13RA1, CPA1, PHF21A, EPB41L4B, RGL2, HADH, HNF1B,
MS4A7, SYCE1, DUSP26, BICRA, KCTD9, NSMCE1, MKRN1, SCN11A, MRPL18, MYL2, SDC2, STRA8, TTC29, RAN, GET4, LRRC71, SMARCD3, RBBP6, PMVK, SLC7A1, ARR3, PWWP3B, FRG1, NUP43, SFSWAP,
MCM7, LIN7C, RPS20, RSU1, KLKB1, TIGD3, SHBG, PLCD1, CYP26A1, GRB10, CIAO3, CDK20, DDX50, RYR3, SMS, CTSV, LIME1, TAT, CENPO, PCDHB14, WBP1, SLC7A7, PSMB4, LMO4, CLN3,
ME2, BNC1, DND1, TIMCC, SLMAP, PHTF1, SLC25A32, MUC15, FADS1, BCL2L10, THUMPD1, SUGP2, RPL7, SLA2, FCGR2B, LEPR, IFT81, GNAZ, SSTR1, HAND1, INTS4, MC3R, NRSN1, ZNF43, IP6K2,
ZCCHC9, CLEC1A, CFAP68, JUN, SIL1, MCRIP2, ITK, MUSTN1, IGFALS, TGIF2LX, TRIM28, IL4R, NYX, OR4D6, RNF135, SLC5A9, PSMG2, MTSS2, NKAIN4, MCTP1, FBLN1, RALGAPB, UHRF1, BSG, FAM199X,
PTPN6, SEC31B, RPL26, RBM11, STAT5B, MIER3, MALL, GZMK, CHRDL1, MBNL3, RPL30, ADAM29, GATA1, VKORC1, ELL, SAV1, TMEM106C, FANCB, ITFG1, PPM1G, RNF168, SNAP23, MCEE, POLR2K, PRELP,
H2BC10, CIC, RTL1, NXN, USE1, SDF4, LRRIQ4, CUL4B, ADGRE5, ZNF569, TRMT2A, REPS1, EDEM1, HNRNPLL, UMPS, RACK1, CRABP1, TMEM175, DDX39A, OSBPL2, ILF3, TMEM144, NYNRIN, CASP2, EPHX1,
C4orf51, SNU13, CSNK1D, KCNV2, AMT, RPL18A, GBP7, CELSR1, METAP2, WDR77, PARP4, PPP1R1A, GSTM4, KATNA1, PPIL6, ENKD1, USP7, MBD6, SUPT5H, CSPP1, QNG1, OLFML2B, ELOVL3, CCNB1, TLR2,
LMTK3, MTCL3, GLDC, SLC5A11, OR4C3, MRPS34, SGSM2, PKP1, PDGFC, TCTA, FAM20B, MSTO1, GNAT2, PTS, PPM1M, PACRGL, SLC35B1, AQP9, PGLYRP2, ITLN1, SFI1, COL5A2, PGRMC1, SZT2, CNN2,
TREM1, CHRNA2, ZMAT5, UCP2, TIMP3, EPX, NALF1, N4BP2L2, CEBPA, CIMIP4, AHRR, UTF1, ERO1A, GNB1L, VRK2, STN1, FBXL5, DCTD, RPAP1, TRIM27, LIAS, NOP16, MMP28, TSLP, TSPAN10,
ACOX1, OXA1L, RBM14, BMAL1, CAPN6, OR52L1, LANCL1, TM4SF4, GPR22, SSBP3, ELOF1, SIRT5, CDK4, HMGCL, GCLC, TRA2B, HDC, ABCB7, SETDB1, LGALS4, AMIGO2, C3orf52, BDKRB1, RPL12, TRAFD1,
CCNG1, SPTSSA, RCL1, PELI1, C1QB, METAP1D, TMEM107, EIF5A, FAM149B1, DDHD1, SUOX, ADAMTS1, DRC1, ALDH1L2, GRN, ARF6, ATIC, SPAM1, TRIM25, GRIN2D, CD80, HFM1, FBXO32, LENEP, RHAG,
REST, NCOA4, OR9Q1, NR4A2, DUSP11, SLC5A12, FGF23, UBR4, HAX1, SGCZ, APPBP2, ISLR, RCC1, STAB1, CD300LB, RRAS2, KLHL22, ZBTB37, WDR27, ZNRD2, PP2D1, ETV6, ARHGEF1, PARP10, LRRC66,
FRRS1, CCNH, STAT1, ELL3, HUWE1, RPS6KL1, OBSCN, CFL2, HSD17B10, RPS6KA2, SPINK5, TCL1A, GFPT2, RABEP2, IFNGR1, GPR174, TESMIN, LRRD1, MYL12B, TAF6, RGS9BP, RBM12B, WDR55, FAM114A2, KIF12,
JAM3, CRABP2, ZNF524, BSDC1, PAFAH2, ADI1, RAD54B, CFAP58, C1orf54, GNL3L, CDH2, CMPK1, KISS1, CCL17, ATP13A5, PDIK1L, BARHL2, DPEP1, MRGPRX2, MYBPC2, RAD51AP1, TMEM168, IGFBPL1, ZCWPW1, CETN3,
GTF2H3, CISD2, UQCRQ, ENPP1, BUB3, ARID1B, DYTN, HSD3B7, PRKRIP1, GJB5, TRANK1, TSPOAP1, SARAF, ADAT1, CHGA, MAJIN, CBX2, CD8B, FHIT, FAM178B, LRP6, HOXD10, RNASE10, EGF, PIEZO2,
ACSF3, PRR14, BTRC, ZFAND5, PDE6H, ACOT12, C1S, AFM, CPE, LRRC18, ABHD4, SLC26A2, ETFB, MORF4L2, GDPD3, ARMC8, ERP29, RPN1, GTSE1, ALDH2, HNF4A, PKIG, RUFY4, GJB2, TRAPPC2L,
RPS21, NUDCD2, DDX18, BTN1A1, C19orf53, DPYSL5, MPZL2, MAP3K19, PDC, F10, DLEC1, RNF38, SPEF2, CREB5, SLC61A1, GPC2, MTF1, TOM1, C19orf47, MOB3A, ACTN4, COQ4, AAR2, RNASE2, CMTM4,
TOMM40, ALG2, KCNC4, NUP155, CFAP44, ETS2, MTHFR, TMPRSS11A, LMNA, UPK1B, PELI3, PABPN1, DNASE1, TMEM176A, VN1R4, MARVELD1, POMC, NUDT1, B3GALT4, BTK, PDYN, PAIP2, CST11, EPCIP, ZNF394,
UTS2, NFYC, PEX6, FERMT2, BMP4, SEZ6L, ASB15, DRAM1, NEU4, MTARC1, TOR4A, ACP1, GGCX, SP110, GNB2, ING5, CIMAP1C, FAM76B, SHROOM1, PAWR, TMUB1, KNG1, RUMY1, OR1D2, CCN4,
BTNL2, NUDT11, SERPINB12, HNMT, LIF, XIRP1, ZSWIM5, PER2, SLC22A13, GALNT11, TARBP2, SBNO2, HM13, MORN3, LONRF3, BIRC3, LOC102723899, COMMD10, TAS2R40, IRX4, MED9, IL1RAPL1, TTLL6, INMT, STARD7,
RNF144B, LAG3, KAT8, REL, PFKFB2, DNAJC17, CREM, ANXA9, ERBB2, TMC6, FCHO2, ZFP82, CXCR1, FOXJ3, USP24, DNAJC11, BRD8, C1D, MYCBP2, ALPK3, EFNA2, NIPSNAP3A, P3H4, C1orf35, ZBTB48,
MTMR6, METTL22, TEX44, CSPG5, CD86, SOX9, ADAT2, IL1B, FKBP9, SIRT4, PRMT6, CLEC4A, NPY2R, ATOH1, P2RX7, DKC1, PPIH, PRKAG2, ERP44, SPRY4, PTGER4, TMED1, NARS2, DBN1, FXYD1,
TENT5D, LAMA4, PIK3R4, SREK1, TNFSF18, CAPNS1, C11orf65, DDX11, MTARC2, CXCR2, ITGB6, PRMT2, C19orf44, C10orf62, HEPHL1, CDH26, CCDC138, KIF18A, ZNF711, AMPD2, ANKRD6, IL1R2, BMAL2, PTOV1, HOXB13,
HTATIP2, SPON2, MMS19, PGR, SNCAIP, ALCAM, SMCO1, NPY1R, ANGPTL4, DNTT, CBLIF, LYZL1, DOP1B, NEK8, ASTL, PRKRA, MEIS3, L3HYPDH, DNAH7, NDRG2, CSTPP1, DDO, NFKBIL1, ETV4, POLR2M,
NUFIP1, KCNN3, RTCB, IPO9, RPL5, EVA1C, P2RY1, CCDC122, GPC3, DDX49, AURKAIP1, MSRB2, HMGN1, C14orf119, MGAT1, SLC2A10, NRM, AR, THRSP, EIF5, ARMC10, DLX2, GPN3, GASK1B, SULT6B1,
RALA, CHAC1, PGF, HTR3B, SAFB, P3H2, NHP2, PAFAH1B2, ARHGEF17, PPAT, PIGP, C22orf23, SMARCAD1, PDLIM2, RNASE1, LONP2, UHRF2, KRT84, SLC67A1, UNC45B, TAC3, WIF1, CRYBB1, ARPC1B, TOR2A,
MARCHF9, MOSMO, FERD3L, HESX1, DMTN, RFC4, PCBD2, TWF2, KRTCAP3, UBE2I, FOXL1, LOC101929469, PABPC4L, GRHPR, MDFI, XPO4, FBXO2, TGFBR1, SLC35H1, EEF1B2, CSNK2A1, CMSS1, KIFC2, HABP2, FAM90A1,
HCN3, MARVELD3, RHPN2, SFPQ, ROGDI, BEAN1, IL2RB, GALM, DDI2, C16orf54, DYRK1B, GAS2L1, CDK5, DHRS11, CRELD2, RNF128, CHTF18, PCBD1, DBR1, AGPAT2, G3BP1, PTPN1, EXOSC5, CCT4, TAP1,
ADTRP, MAT1A, BCL2A1, ANKRD61, MRPL24, CTDSP1, DNAJB4, PLIN5, SLC19A2, ACOXL, PARD6G, DDX5, SCN10A, OAZ1, EML6, ATP10A, ADAMTSL4, IAH1, MTA3, GET1, CNIH3, AHCTF1, CLYBL, PLEKHG6, METTL21C,
AKR1B10, ATP13A4, AP5B1, SARNP, SERPING1, FZD10, RNF169, FGFR4, MTMR4, PKIA, OMP, MPDU1, TMEM218, MRPS5, TNFAIP2, S100PBP, FANCD2OS, ZPR1, SKAP1, DNAJB9, PNLIP, RASSF9, MMUT, CCDC13, SNX11,
RPL6, KLK12, VDR, ITIH3, TMEM201, KRT25, SAA2-SAA4, DPP3, SLC18A2, CHPT1, KIDINS220, F3, ALDH4A1, NDUFV3, ADCY6, ZNF764, OBI1, LEPROT, PTX4, WNT8A, SPINT2, JUNB, CDH24, KDM4C, S100G,
SCYL1, CMTM8, TMEM220, NYAP1, RBM47, NLE1, COX17, RNF151, HSF2, SMARCA1, MEGF6, LEFTY1, BUB1, SORBS3, MYOZ1, KNL1, BCAP31, TUB, LRRC43, GIGYF1, PPEF2, GALNT15, CD96, CDK12, EMC3,
FASTKD5, AKT1, TMPRSS11D, RPS6KB2, GRB7, AHNAK, USO1, ESYT3, ELF2, A3GALT2, RNF138, DNAJC24, SLC4A1, NKAPL, IL18BP, TMEM242, ZNF35, BEX3, TBX19, DNMBP, GATA2, APBB1, TRIP4, PEA15, ZFAND3,
ITGB3BP, RPS8, TSC22D1, FOLR2, ECI2, MRGPRG, GRHL1, EMG1, GPR37L1, NAA60, CELF4, AKR1D1, RPL7L1, MAOB, MAP7D3, SPMAP2L, USB1, NLRP3, ANGPTL7, DAPK2, LTC4S, RNF40, GLS, CASTOR1, ADCY3,
CAND2, PRPSAP2, HERC1, MRI1, KRT81, ENTPD1, RCBTB2, KCTD11, MAPRE3, KERA, FAM89B, PICALM, NXT1, FARS2, SAMHD1, DYNLT4, BAIAP2L1, NPFF, NUBPL, RGS5, MATCAP1, PNN, RGS18, PRSS33, ZNF623,
CPT1A, MED31, AGMO, TFCP2, PRNP, INIP, PEX11G, BID, GFRA2, ATP8B2, RNF208, PSME1, ATE1, ADCY5, PRSS45P, FSCN3, CWC15, SLC35B3, PLPPR5, CBR1, ELP3, OPRL1, CCT2, MRGPRX4, PCDHGC4,
MMP8, APOC2, COQ8B, TOM1L1, MT-ND3, PTGS2, TCP1, TRIM44, TRAPPC5, GLRA3, ANKS4B, SLC6A11, CGRRF1, OVGP1, PLEKHF2, HIPK1, LYZL6, ATG16L2, ABCD1, TBC1D21, KLHL5, D2HGDH, NXPH1, RGS2, EPB41L4A,
CDC73, GPRC6A, HLF, POLR3H, MTERF4, OR2V2, REEP2, ZMYND10, MATN4, ZEB1, ARMC7, PKHD1L1, SELL, TNFRSF11B, GNG4, TXNRD2, ETAA1, MOB3B, TEX35, RP1L1, SLF1, GPN2, GLB1L2, TESPA1, ZHX2,
EIF3M, TMEM219, FHAD1, ATP6V0A4, ITGB3, KATNBL1, ASF1B, UBL5, IQUB, SF3A1, POMGNT2, SPINDOC, NOP58, C5orf46, SENP6, MATN1, C4orf17, SDS, KDM5A
